Organism: Sus scrofa
Source: Gene Ontology annotations
Aspect: biological process
Evidence codes: IEA electronic annotation; ISS sequence or structural similarity

Genes annotated directly (2):
- IL18 (interleukin 18): involved in, IEA; ISS
- IL1B (interleukin 1 beta): involved in, ISS

Genes annotated directly: involved in, IEA (5):
IL18R1, IL1R1, SLAMF1, TBX21, XCL1

GO term: positive regulation of T-helper 1 cell cytokine production
Any process that activates or increases the frequency, rate or extent of T-helper 1 cell cytokine production.
Identifier: GO:2000556
Synonyms: positive regulation of Th1 cell cytokine production
Parent terms: is a positive regulation of T cell cytokine production; is a positive regulation of T-helper 1 type immune response; is a regulation of T-helper 1 cell cytokine production
Regulates: positively regulates T-helper 1 cell cytokine production
